Organism: Rattus norvegicus
Source: Rat Genome Database disease ontology annotations
Evidence codes: ISO sequence orthology

Genes annotated directly (2):
- F7: ISO from OMIM; ISO from ClinVar PMID:10739380; ISO PMID:1634227; 2 more
- F8: ISO from ClinVar PMID:25741868

Disease: factor VII deficiency
A blood coagulation disease that is characterized by easy bleeding, has symptom epistaxis, bleeding of the gums, menorrhagia, and occasionally hemarthrosis, and has material basis in autosomal recessive inheritance of mutation in the F7 gene, which encodes coagulation factor VII, an important factor in the clotting cascade.
Identifier: DOID:2215
Synonyms: F7 deficiency; factor VII deficiencies; hypoproconvertinemia; stable deficiency
Parent terms: is a autosomal recessive disease; is a hemorrhagic disease; is a Inherited Blood Coagulation Disease; is a Coagulation Protein Disorders
